Vulpes corsac: curated Gene Ontology annotations
Source: UniProt-GOA
Evidence codes: ISS sequence or structural similarity

mitochondrial inner membrane (cellular component, GO:0005743)
- MT-CO2 (Cytochrome c oxidase subunit 2): located in, ISS

respiratory chain complex IV (cellular component, GO:0045277)
- MT-CO2: part of, ISS

cytochrome-c oxidase activity (molecular function, GO:0004129)
- MT-CO2: enables, ISS; contributes to, ISS
